collagen fibril organization (GO:0030199)
Danio rerio, FishEnrichr library GO Biological Process 2018

Set type: genes annotated to a Gene Ontology biological process

Genes (22):
dpt loxl3a mmp9 plod1a col2a1a loxl2b serpinh2 col5a1 loxl4 plod2 col11a2 col4a4 lum serpinh1a col5a3a loxl3b plod3 spint1a loxl2a si:dkey-14d8 serpinh1b col2a1b
